Relations of Homo sapiens LRRK2 in curated interaction databases, through Pathway Commons (part 1 of 3)

LRRK2 interacts with AAMP (IntAct) [PMID 31046837]; AARS1 (IntAct/BioGRID) [PMID 31046837]; AARS2 (IntAct) [PMID 31046837]; AARSD1 (IntAct) [PMID 31046837]; AASDHPPT (IntAct) [PMID 31046837]; ABCB7 (IntAct/BioGRID) [PMID 31046837]; ABCE1 (IntAct) [PMID 24725412, 31046837]; ABCF1 (IntAct) [PMID 31046837]; ABCF2 (IntAct) [PMID 31046837]; ABCF3 (IntAct) [PMID 31046837]; ABHD10 (IntAct) [PMID 31046837]; ABL1 (IntAct) [PMID 24947832]; ABL2 (IntAct) [PMID 24947832]; ABLIM1 (IntAct/BioGRID) [PMID 29513927]; ACACA (IntAct) [PMID 31046837]; ACAD9 (IntAct) [PMID 31046837]; ACADSB (IntAct) [PMID 31046837]; ACAT1 (IntAct) [PMID 31046837]; ACAT2 (BioGRID) [PMID 31046837]; ACIN1 (IntAct) [PMID 23075850, 31046837]; ACLY (IntAct) [PMID 24725412, 31046837]; ACO1 (IntAct) [PMID 31046837]; ACO2 (IntAct) [PMID 31046837]; ACOT7 (IntAct) [PMID 31046837]; ACOT9 (IntAct) [PMID 31046837].
LRRK2 interacts with ACP1 (IntAct) [PMID 31046837]; ACSL3 (IntAct) [PMID 31046837]; ACSL4 (IntAct) [PMID 31046837]; ACSL5 (IntAct) [PMID 24725412]; ACTA1 (IntAct) [PMID 24725412]; ACTA2 (IntAct/BioGRID) [PMID 20876399, 21307259]; ACTB (IntAct/BioGRID) [PMID 20876399, 24687852]; ACTBL2 (BioGRID) [PMID 20876399]; ACTC1 (IntAct) [PMID 31046837]; ACTG1 (IntAct/BioGRID) [PMID 20876399, 24725412, 31046837]; ACTG2 (BioGRID) [PMID 20876399]; ACTL6A (IntAct) [PMID 31046837]; ACTN1 (IntAct) [PMID 31046837]; ACTN4 (IntAct) [PMID 31046837]; ACTR1A (IntAct) [PMID 24687852, 31046837]; ACTR1B (IntAct) [PMID 24725412]; ACTR2 (IntAct/BioGRID) [PMID 20876399, 31046837]; ACTR3 (IntAct/BioGRID) [PMID 20876399, 31046837]; ADRM1 (IntAct/BioGRID) [PMID 24947832, 31046837]; ADSS2 (IntAct) [PMID 31046837]; AFDN (IntAct) [PMID 31046837]; AFF4 (IntAct/BioGRID) [PMID 29513927]; AFG3L2 (IntAct) [PMID 24725412, 31046837]; AGAP1 (IntAct) [PMID 31046837]; AGK (IntAct) [PMID 31046837].
LRRK2 interacts with AGO1 (IntAct/BioGRID) [PMID 17400507, 20671708]; AGO2 (IntAct/DIP/BioGRID) [PMID 17400507, 20671708]; AGPS (IntAct) [PMID 31046837]; AHCY (IntAct) [PMID 31046837]; AHCYL1 (IntAct/BioGRID) [PMID 29513927, 31046837]; AHDC1 (IntAct/BioGRID) [PMID 29513927]; AHNAK (IntAct/BioGRID) [PMID 30021884]; AHSA1 (IntAct) [PMID 31046837]; AIFM1 (IntAct) [PMID 24725412, 31046837]; AIMP1 (IntAct) [PMID 31046837]; AIMP2 (IntAct) [PMID 31046837]; AK2 (IntAct/BioGRID) [PMID 31046837]; AK4 (IntAct) [PMID 31046837]; AK6 (IntAct) [PMID 31046837]; AKAP8 (IntAct/BioGRID) [PMID 17400507]; AKR1B1 (IntAct/BioGRID) [PMID 31046837]; AKR7A2 (IntAct) [PMID 31046837]; AKT1 (IntAct/BioGRID) [PMID 21658387]; AKT2 (IntAct) [PMID 24947832]; ALB (IntAct) [PMID 31046837]; ALDH18A1 (IntAct) [PMID 31046837]; ALDH1B1 (IntAct) [PMID 31046837]; ALDH2 (IntAct) [PMID 31046837]; ALDH5A1 (IntAct) [PMID 31046837]; ALDH7A1 (IntAct) [PMID 31046837].
LRRK2 interacts with ALDH8A1 (IntAct) [PMID 24725412]; ALDH9A1 (IntAct/BioGRID) [PMID 31046837]; ALDOA (IntAct/BioGRID) [PMID 31046837]; ALOX12B (IntAct) [PMID 31046837]; ALYREF (IntAct) [PMID 31046837]; AMOT (IntAct) [PMID 31046837]; ANAPC1 (IntAct) [PMID 31046837]; ANKFY1 (IntAct) [PMID 31046837]; ANKRD17 (IntAct) [PMID 31046837]; ANKS4B (IntAct/BioGRID) [PMID 24947832, 29513927]; ANP32B (IntAct/BioGRID) [PMID 31046837]; ANP32E (IntAct) [PMID 31046837]; ANXA2 (IntAct) [PMID 31046837]; ANXA7 (IntAct) [PMID 31046837]; AP1B1 (IntAct) [PMID 31046837]; AP1G2 (IntAct) [PMID 24725412]; AP1M1 (IntAct) [PMID 31046837]; AP2A2 (IntAct) [PMID 31046837]; AP2B1 (IntAct) [PMID 31046837]; AP2M1 (IntAct) [PMID 24725412, 31046837]; AP3B1 (IntAct) [PMID 24725412, 27424887, 31046837]; AP3D1 (IntAct) [PMID 31046837]; AP3M1 (IntAct) [PMID 31046837]; APEH (IntAct) [PMID 31046837]; APEX1 (IntAct) [PMID 31046837].
LRRK2 interacts with APEX2 (IntAct/BioGRID) [PMID 29513927]; API5 (IntAct) [PMID 31046837]; APOA1 (IntAct) [PMID 31046837]; APOA2 (IntAct) [PMID 31046837]; APOA4 (IntAct) [PMID 31046837]; APOC3 (IntAct) [PMID 31046837]; APP (BioGRID) [PMID 28720718]; APRT (IntAct/BioGRID) [PMID 31046837]; ARCN1 (IntAct) [PMID 31046837]; ARF1 (IntAct) [PMID 24687852]; ARF3 (IntAct) [PMID 31046837]; ARF4 (IntAct) [PMID 31046837]; ARF5 (IntAct) [PMID 31046837]; ARF6 (IntAct) [PMID 31046837]; ARFGAP1 (IntAct/BioGRID) [PMID 22363216, 22423108, 29513927]; ARG1 (IntAct) [PMID 31046837]; ARHGAP15 (IntAct) [PMID 31046837]; ARHGDIA (IntAct/BioGRID) [PMID 31046837]; ARHGEF7 (IntAct/BioGRID) [PMID 21048939, 25500533, 31046837]; ARIH2 (IntAct) [PMID 31046837]; ARK2N (IntAct/BioGRID) [PMID 29513927]; ARL1 (IntAct) [PMID 31046837]; ARL8B (BioGRID) [PMID 31046837]; ARMT1 (IntAct) [PMID 31046837]; ARPC1A (IntAct) [PMID 31046837].
LRRK2 interacts with ARPC1B (IntAct/BioGRID) [PMID 20876399, 31046837]; ARPC2 (IntAct/BioGRID) [PMID 20876399, 31046837]; ARPC4 (BioGRID) [PMID 20876399]; ARPC5 (BioGRID) [PMID 20876399]; ASCC3 (IntAct) [PMID 31046837]; ASNS (IntAct) [PMID 31046837]; ATAD1 (IntAct) [PMID 31046837]; ATAD3A (IntAct) [PMID 31046837]; ATAD3B (IntAct) [PMID 31046837]; ATG3 (IntAct) [PMID 31046837]; ATP13A1 (IntAct) [PMID 31046837]; ATP1A1 (IntAct) [PMID 31046837]; ATP1A3 (IntAct) [PMID 24687852]; ATP2A2 (IntAct/BioGRID) [PMID 24725412, 31046837]; ATP5F1A (IntAct) [PMID 24725412, 31046837]; ATP5F1B (IntAct) [PMID 31046837]; ATP5F1C (IntAct) [PMID 31046837]; ATP5ME (IntAct) [PMID 31046837]; ATP5MG (IntAct/BioGRID) [PMID 20876399, 31046837]; ATP5PO (IntAct) [PMID 24725412, 31046837]; ATP6V0A1 (IntAct) [PMID 31046837]; ATP6V1A (IntAct) [PMID 31046837]; ATP6V1B2 (IntAct) [PMID 31046837]; ATP6V1H (IntAct) [PMID 31046837]; ATRX (IntAct/BioGRID) [PMID 26496610].
LRRK2 interacts with ATXN10 (IntAct) [PMID 31046837]; ATXN2 (IntAct) [PMID 31046837]; ATXN2L (IntAct) [PMID 31046837]; ATXN7L3B (IntAct) [PMID 31046837]; AURKB (IntAct/BioGRID) [PMID 29513927]; AURKC (IntAct) [PMID 24947832]; AZGP1 (IntAct) [PMID 31046837]; BAG1 (IntAct/BioGRID) [PMID 24510904]; BAG2 (IntAct/BioGRID) [PMID 24510904, 29513927]; BAG3 (IntAct/BioGRID) [PMID 24510904]; BAG5 (IntAct/BioGRID) [PMID 19001729, 24510904, 24947832]; BAG6 (IntAct) [PMID 31046837]; BAX (BioGRID) [PMID 24991765]; BCAS2 (IntAct) [PMID 31046837]; BCCIP (IntAct) [PMID 31046837]; BCKDK (IntAct) [PMID 31046837]; BCL2 (IntAct) [PMID 25446991]; BCLAF1 (IntAct) [PMID 31046837]; BCS1L (IntAct) [PMID 31046837]; BICD2 (IntAct/BioGRID) [PMID 31046837]; BLMH (IntAct) [PMID 31046837]; BLTP1 (IntAct) [PMID 31046837]; BLVRA (IntAct) [PMID 31046837]; BOLA2 (IntAct) [PMID 31046837]; BOLA2B (IntAct) [PMID 31046837].
LRRK2 interacts with BPNT1 (IntAct/BioGRID) [PMID 31046837]; BRCA2 (BioGRID) [PMID 27433848]; BRD2 (IntAct) [PMID 31046837]; BRIX1 (IntAct) [PMID 31046837]; BUB3 (IntAct) [PMID 31046837]; BYSL (IntAct/BioGRID) [PMID 31046837]; BZW1 (IntAct/BioGRID) [PMID 31046837]; C1QBP (IntAct/BioGRID) [PMID 31046837]; C1orf35 (IntAct) [PMID 31046837]; C1orf87 (IntAct/BioGRID) [PMID 29513927]; CA2 (IntAct/BioGRID) [PMID 31046837]; CACYBP (IntAct/BioGRID) [PMID 31046837]; CAD (IntAct) [PMID 31046837]; CALM1 (BioGRID) [PMID 20876399]; CALM2 (BioGRID) [PMID 20876399]; CALM3 (BioGRID) [PMID 20876399]; CALML5 (IntAct) [PMID 24725412]; CALR (IntAct/BioGRID) [PMID 31046837]; CAMK1D (IntAct/BioGRID) [PMID 24510904]; CAMK2G (IntAct) [PMID 24725412]; CANX (IntAct/BioGRID) [PMID 31046837]; CAP1 (BioGRID) [PMID 31046837]; CAPN1 (IntAct) [PMID 31046837]; CAPN2 (IntAct) [PMID 31046837]; CAPRIN1 (IntAct) [PMID 31046837].
LRRK2 interacts with CAPZA1 (BioGRID) [PMID 20876399, 31046837]; CAPZA2 (BioGRID) [PMID 20876399]; CAPZB (IntAct/BioGRID) [PMID 20876399, 31046837]; CARM1 (IntAct) [PMID 31046837]; CASP3 (IntAct) [PMID 31046837]; CASP8 (IntAct/BioGRID) [PMID 19176810]; CAT (IntAct) [PMID 31046837]; CBFB (IntAct) [PMID 31046837]; CBLB (IntAct/BioGRID) [PMID 29513927, 32814053]; CBR1 (IntAct) [PMID 31046837]; CBS (IntAct) [PMID 31046837]; CBX3 (IntAct/BioGRID) [PMID 23075850, 31046837]; CCAR1 (IntAct) [PMID 31046837]; CCDC43 (IntAct/BioGRID) [PMID 24510904]; CCDC47 (IntAct) [PMID 31046837]; CCL21 (IntAct) [PMID 24947832]; CCNA2 (IntAct) [PMID 31046837]; CCNT1 (IntAct) [PMID 31046837]; CCT2 (IntAct) [PMID 31046837]; CCT3 (IntAct) [PMID 24725412, 31046837]; CCT4 (IntAct) [PMID 31046837]; CCT5 (IntAct) [PMID 24725412, 31046837]; CCT8 (IntAct/BioGRID) [PMID 31046837]; CD2BP2 (IntAct) [PMID 24947832]; CDC123 (IntAct) [PMID 31046837].
LRRK2 interacts with CDC23 (IntAct) [PMID 31046837]; CDC25A (IntAct) [PMID 24947832]; CDC27 (IntAct) [PMID 31046837]; CDC34 (IntAct) [PMID 31046837]; CDC37 (IntAct/BioGRID) [PMID 16321986, 18367605, 20642453, 22612223, 23075850, 26355680 and 1 more]; CDC42 (IntAct/BioGRID) [PMID 21048939, 21454543]; CDC42EP3 (IntAct/BioGRID) [PMID 24947832, 29513927]; CDC45 (IntAct) [PMID 31046837]; CDC73 (IntAct) [PMID 31046837]; CDIPT (IntAct) [PMID 31046837]; CDK11B (IntAct) [PMID 31046837]; CDK12 (IntAct) [PMID 31046837]; CDK2 (IntAct) [PMID 24725412, 31046837]; CDK4 (IntAct) [PMID 31046837]; CDK5 (IntAct/BioGRID) [PMID 26268594, 31046837]; CDK6 (IntAct) [PMID 31046837]; CDK9 (IntAct) [PMID 31046837]; CDKL3 (IntAct/BioGRID) [PMID 29513927]; CDKN2A (IntAct/BioGRID) [PMID 31046837]; CELF1 (IntAct) [PMID 31046837]; CENPF (IntAct) [PMID 23075850]; CEP170 (IntAct) [PMID 31046837]; CEP72 (IntAct) [PMID 24947832]; CETN3 (IntAct/BioGRID) [PMID 29513927]; CFAP20 (IntAct/BioGRID) [PMID 24947832, 31046837].
LRRK2 interacts with CFAP65 (IntAct) [PMID 31046837]; CFL1 (IntAct/BioGRID) [PMID 31046837]; CHCHD3 (IntAct) [PMID 31046837]; CHD1 (IntAct) [PMID 31046837]; CHD1L (IntAct/BioGRID) [PMID 26496610, 31046837]; CHD4 (IntAct) [PMID 31046837]; CHERP (IntAct) [PMID 24947832, 31046837]; CHGB (IntAct/BioGRID) [PMID 24510904, 24947832, 29513927]; CHTOP (IntAct) [PMID 31046837]; CIAO1 (IntAct) [PMID 31046837]; CIAO2B (IntAct) [PMID 31046837]; CIMIP4 (IntAct) [PMID 24947832]; CIP2A (IntAct) [PMID 31046837]; CIT (BioGRID) [PMID 31586073]; CKAP2 (IntAct) [PMID 31046837]; CKAP4 (IntAct) [PMID 31046837]; CKAP5 (IntAct) [PMID 24725412, 31046837]; CKB (BioGRID) [PMID 31046837]; CKMT1A (IntAct) [PMID 31046837]; CKMT1B (IntAct) [PMID 31046837]; CLASP2 (IntAct) [PMID 31046837]; CLIC1 (IntAct/BioGRID) [PMID 31046837]; CLIC4 (IntAct) [PMID 31046837]; CLN6 (IntAct) [PMID 31046837]; CLNS1A (IntAct) [PMID 24947832].
LRRK2 interacts with CLPB (IntAct) [PMID 31046837]; CLPP (IntAct) [PMID 31046837]; CLPX (IntAct) [PMID 31046837]; CLTC (IntAct/BioGRID) [PMID 17400507, 31046837]; CLU (IntAct) [PMID 31046837]; CLUH (IntAct) [PMID 31046837]; CMAS (IntAct) [PMID 24947832]; CMPK1 (IntAct) [PMID 31046837]; CMTR1 (IntAct) [PMID 31046837]; CNBP (IntAct/BioGRID) [PMID 31046837]; CNN3 (IntAct) [PMID 31046837]; CNOT1 (IntAct) [PMID 31046837]; CNP (IntAct) [PMID 24725412, 31046837]; COASY (IntAct/BioGRID) [PMID 31046837]; COIL (IntAct/BioGRID) [PMID 31046837]; COLGALT1 (IntAct) [PMID 31046837]; COMMD2 (IntAct) [PMID 31046837]; COPA (IntAct) [PMID 31046837]; COPB1 (IntAct) [PMID 31046837]; COPB2 (IntAct/BioGRID) [PMID 31046837]; COPE (IntAct) [PMID 24725412]; COPG1 (IntAct) [PMID 31046837]; COPG2 (IntAct) [PMID 24725412, 31046837]; COPS2 (IntAct) [PMID 31046837]; COPS3 (IntAct) [PMID 31046837].
LRRK2 interacts with COPS4 (IntAct) [PMID 31046837]; COPS6 (IntAct) [PMID 31046837]; COPZ1 (IntAct) [PMID 31046837]; COQ8A (IntAct) [PMID 24725412, 31046837]; CORO1C (IntAct) [PMID 33938021]; COX6C (IntAct) [PMID 24725412]; CPNE3 (IntAct) [PMID 31046837]; CPOX (IntAct) [PMID 31046837]; CPSF6 (IntAct) [PMID 31046837]; CPSF7 (IntAct) [PMID 31046837]; CPTP (IntAct) [PMID 24947832]; CRABP2 (IntAct) [PMID 31046837]; CRKL (IntAct/BioGRID) [PMID 31046837]; CRMP1 (BioGRID) [PMID 25854701]; CS (IntAct) [PMID 31046837]; CSDE1 (IntAct) [PMID 31046837]; CSE1L (IntAct/BioGRID) [PMID 21983832, 31046837]; CSNK1A1 (IntAct) [PMID 25500533]; CSNK1D (IntAct) [PMID 25500533, 32814053]; CSNK1E (IntAct) [PMID 25500533, 31046837]; CSNK1G1 (IntAct) [PMID 25500533]; CSNK1G2 (IntAct) [PMID 25500533]; CSNK1G3 (IntAct) [PMID 25500533]; CSNK2A2 (IntAct) [PMID 31046837]; CSNK2B (IntAct) [PMID 31046837].
LRRK2 interacts with CSRP2 (IntAct) [PMID 31046837]; CSTB (IntAct/BioGRID) [PMID 31046837]; CSTF1 (IntAct) [PMID 31046837]; CSTF3 (IntAct) [PMID 31046837]; CTBP1 (IntAct) [PMID 31046837]; CTBP2 (IntAct) [PMID 31046837]; CTNNA1 (IntAct) [PMID 31046837]; CTNND1 (IntAct) [PMID 31046837]; CTPS1 (IntAct) [PMID 31046837]; CTSD (IntAct) [PMID 31046837]; CTTN (IntAct) [PMID 31046837]; CUEDC1 (IntAct/BioGRID) [PMID 24510904, 29513927]; CUL1 (IntAct) [PMID 31046837]; CUL2 (IntAct) [PMID 31046837]; CUL3 (IntAct) [PMID 31046837]; CUL4B (IntAct) [PMID 31046837]; CUL5 (IntAct) [PMID 31046837]; CWC15 (IntAct) [PMID 24947832]; CXCL11 (IntAct/BioGRID) [PMID 24510904]; CYB5R3 (IntAct) [PMID 31046837]; CYC1 (IntAct) [PMID 31046837]; CYCS (IntAct/BioGRID) [PMID 31046837]; CYFIP1 (IntAct) [PMID 24725412, 31046837]; CYFIP2 (IntAct) [PMID 24725412]; CYP51A1 (IntAct) [PMID 31046837].
LRRK2 interacts with CYREN (IntAct/BioGRID) [PMID 29513927]; DAD1 (IntAct/BioGRID) [PMID 31046837]; DAP3 (IntAct) [PMID 31046837]; DAPK1 (IntAct/BioGRID) [PMID 19712061]; DAPP1 (IntAct) [PMID 24947832]; DARS1 (IntAct) [PMID 31046837]; DBF4B (IntAct/BioGRID) [PMID 24510904]; DBN1 (BioGRID) [PMID 20876399]; DBR1 (IntAct) [PMID 31046837]; DCAF7 (IntAct) [PMID 31046837]; DCAKD (IntAct) [PMID 31046837]; DCD (IntAct) [PMID 31046837]; DCTN1 (IntAct) [PMID 31046837]; DCTN4 (IntAct) [PMID 31046837]; DCXR (IntAct) [PMID 31046837]; DDAH2 (IntAct) [PMID 31046837]; DDB1 (IntAct/BioGRID) [PMID 24725412, 31046837]; DDIT4 (IntAct/BioGRID) [PMID 29513927]; DDOST (IntAct) [PMID 31046837]; DDX1 (IntAct) [PMID 31046837]; DDX19B (IntAct) [PMID 31046837]; DDX21 (IntAct) [PMID 31046837]; DDX23 (IntAct) [PMID 31046837]; DDX39A (IntAct) [PMID 31046837]; DDX39B (IntAct) [PMID 31046837].
LRRK2 interacts with DDX3X (IntAct) [PMID 24725412, 31046837]; DDX42 (IntAct) [PMID 31046837]; DDX46 (IntAct) [PMID 31046837]; DDX47 (IntAct) [PMID 31046837]; DDX5 (IntAct) [PMID 24725412, 31046837]; DDX50 (IntAct) [PMID 31046837]; DDX54 (IntAct) [PMID 31046837]; DDX6 (IntAct) [PMID 31046837]; DECR1 (IntAct) [PMID 31046837]; DEK (IntAct/BioGRID) [PMID 31046837]; DFFA (IntAct/BioGRID) [PMID 23075850, 31046837]; DFFB (IntAct) [PMID 24947832]; DHCR24 (IntAct) [PMID 31046837]; DHCR7 (IntAct) [PMID 31046837]; DHRS7B (IntAct) [PMID 31046837]; DHX15 (IntAct) [PMID 31046837]; DHX16 (IntAct) [PMID 24725412, 31046837]; DHX29 (IntAct) [PMID 31046837]; DHX30 (IntAct/BioGRID) [PMID 31046837]; DHX36 (IntAct) [PMID 31046837]; DHX40 (IntAct) [PMID 31046837]; DHX57 (IntAct) [PMID 31046837]; DHX9 (IntAct) [PMID 31046837]; DIAPH1 (IntAct) [PMID 24725412, 31046837]; DIDO1 (IntAct/BioGRID) [PMID 29513927].
LRRK2 interacts with DIS3 (IntAct) [PMID 24725412, 31046837]; DKC1 (IntAct) [PMID 31046837]; DLD (IntAct) [PMID 31046837]; DLST (IntAct) [PMID 31046837]; DNAAF5 (IntAct) [PMID 31046837]; DNAJA1 (IntAct/BioGRID) [PMID 19826009, 24725412, 31046837]; DNAJA2 (IntAct) [PMID 31046837]; DNAJA3 (IntAct) [PMID 31046837]; DNAJB1 (IntAct) [PMID 31046837]; DNAJB6 (IntAct/BioGRID) [PMID 29519959]; DNAJB8 (IntAct/BioGRID) [PMID 29519959]; DNAJC2 (IntAct) [PMID 31046837]; DNAJC7 (IntAct) [PMID 31046837]; DNAJC9 (IntAct) [PMID 31046837]; DNM1 (IntAct/BioGRID) [PMID 24282027]; DNM1L (IntAct/BioGRID) [PMID 22228096, 22639965, 23813973, 24282027, 29541021]; DNM2 (IntAct) [PMID 31046837]; DOCK7 (IntAct) [PMID 31046837]; DPH5 (IntAct/BioGRID) [PMID 31046837]; DPM1 (IntAct) [PMID 31046837]; DPM3 (IntAct) [PMID 24725412]; DPP9 (IntAct) [PMID 31046837]; DPYSL2 (IntAct) [PMID 31046837]; DPYSL3 (IntAct) [PMID 24947832]; DRG1 (IntAct) [PMID 31046837].
LRRK2 interacts with DRG2 (IntAct) [PMID 31046837]; DSC1 (IntAct) [PMID 31046837]; DSG1 (IntAct) [PMID 31046837]; DSP (IntAct) [PMID 31046837]; DSTN (IntAct) [PMID 31046837]; DTYMK (IntAct) [PMID 31046837]; DUX3 (IntAct/BioGRID) [PMID 24510904]; DVL1 (IntAct/BioGRID) [PMID 19625296]; DVL2 (IntAct/BioGRID) [PMID 19625296, 31046837]; DVL3 (IntAct/BioGRID) [PMID 19625296]; DYNC1H1 (IntAct/BioGRID) [PMID 19826009, 31046837]; DYNC1LI1 (IntAct) [PMID 31046837]; DYNLL1 (IntAct) [PMID 31046837]; DYRK2 (IntAct/BioGRID) [PMID 29513927]; E2F4 (IntAct/BioGRID) [PMID 29513927]; EARS2 (IntAct) [PMID 31046837]; EBP (IntAct) [PMID 31046837]; ECHDC1 (IntAct) [PMID 31046837]; ECHS1 (IntAct/BioGRID) [PMID 24510904, 24947832, 31046837]; ECI1 (IntAct) [PMID 31046837]; ECPAS (IntAct) [PMID 31046837]; EDC3 (IntAct) [PMID 31046837]; EDC4 (IntAct) [PMID 31046837]; EEF1A1 (BioGRID) [PMID 19559761]; EEF1A2 (IntAct) [PMID 19559761, 31046837].
LRRK2 interacts with EEF1B2 (IntAct) [PMID 31046837]; EEF1D (IntAct/BioGRID) [PMID 24947832, 31046837]; EEF1E1 (IntAct) [PMID 31046837]; EEF1G (IntAct) [PMID 24725412, 31046837]; EEF2 (IntAct) [PMID 24725412, 31046837]; EFHD2 (BioGRID) [PMID 20876399]; EFTUD2 (IntAct) [PMID 24725412]; EHD4 (IntAct) [PMID 31046837]; EIF1AX (IntAct/BioGRID) [PMID 31046837]; EIF2A (IntAct) [PMID 31046837]; EIF2AK2 (IntAct) [PMID 31046837]; EIF2B1 (IntAct) [PMID 31046837]; EIF2B2 (IntAct) [PMID 31046837]; EIF2B3 (IntAct) [PMID 31046837]; EIF2B4 (IntAct) [PMID 31046837]; EIF2B5 (IntAct) [PMID 31046837]; EIF2S1 (IntAct) [PMID 31046837]; EIF2S3 (IntAct) [PMID 31046837]; EIF3A (IntAct) [PMID 31046837]; EIF3B (IntAct) [PMID 31046837]; EIF3CL (IntAct) [PMID 31046837]; EIF3D (IntAct) [PMID 31046837]; EIF3G (IntAct) [PMID 31046837]; EIF3H (IntAct) [PMID 31046837]; EIF3I (IntAct) [PMID 31046837].
LRRK2 interacts with EIF3J (IntAct) [PMID 24947832]; EIF3K (IntAct) [PMID 31046837]; EIF3L (IntAct) [PMID 24725412, 31046837]; EIF3M (IntAct) [PMID 31046837]; EIF4A2 (IntAct) [PMID 31046837]; EIF4A3 (IntAct) [PMID 31046837]; EIF4B (IntAct) [PMID 24947832]; EIF4E (IntAct) [PMID 31046837]; EIF4EBP1 (BioGRID) [PMID 18701920, 20090955, 23082216]; EIF5 (IntAct/BioGRID) [PMID 31046837]; EIF5A (IntAct/BioGRID) [PMID 31046837]; EIF5B (IntAct) [PMID 31046837]; ELAC2 (IntAct) [PMID 31046837]; ELAVL1 (IntAct) [PMID 31046837]; ELOC (IntAct) [PMID 31046837]; ELP1 (IntAct) [PMID 31046837]; ELP2 (IntAct) [PMID 31046837]; EMC1 (IntAct) [PMID 31046837]; EMD (IntAct) [PMID 23075850, 31046837]; EML4 (IntAct) [PMID 31046837]; ENAH (IntAct/BioGRID) [PMID 31046837]; ENKUR (IntAct/BioGRID) [PMID 24510904]; ENO1 (IntAct/BioGRID) [PMID 31046837]; EOGT (IntAct) [PMID 24947832]; EPB41 (IntAct) [PMID 31046837].
LRRK2 interacts with EPB41L2 (IntAct) [PMID 31046837]; EPHX1 (IntAct) [PMID 31046837]; EPRS1 (IntAct/BioGRID) [PMID 17400507, 31046837]; EPS8L2 (IntAct) [PMID 24947832]; ERG (IntAct) [PMID 24947832]; ERLIN1 (IntAct/BioGRID) [PMID 31046837]; ERLIN2 (IntAct) [PMID 31046837]; ERO1A (IntAct) [PMID 31046837]; ERP29 (IntAct/BioGRID) [PMID 31046837]; ERP44 (IntAct) [PMID 31046837]; ESD (IntAct/BioGRID) [PMID 31046837]; ESRRG (IntAct/BioGRID) [PMID 29513927]; ESYT1 (IntAct) [PMID 31046837]; ETF1 (IntAct) [PMID 31046837]; ETFA (IntAct) [PMID 31046837]; ETFB (IntAct) [PMID 31046837]; ETV5 (IntAct) [PMID 24947832]; EWSR1 (IntAct) [PMID 31046837]; EXOC2 (IntAct) [PMID 31046837]; EXOSC10 (IntAct) [PMID 31046837]; EXOSC4 (IntAct) [PMID 31046837]; EYA3 (IntAct) [PMID 31046837]; FAAP24 (IntAct) [PMID 24947832]; FABP5 (IntAct) [PMID 31046837]; FADD (IntAct/BioGRID) [PMID 19176810].
LRRK2 interacts with FADS1 (IntAct) [PMID 31046837]; FAF2 (IntAct) [PMID 31046837]; FAM107A (IntAct) [PMID 24947832]; FAM184A (IntAct/BioGRID) [PMID 29513927]; FAM27E3 (IntAct) [PMID 24947832]; FAM47B (IntAct/BioGRID) [PMID 24510904]; FAM50A (IntAct) [PMID 31046837]; FAM90A1 (IntAct/BioGRID) [PMID 29513927]; FAM98A (IntAct) [PMID 31046837]; FAM98B (IntAct) [PMID 31046837]; FANCM (IntAct/BioGRID) [PMID 29513927]; FARSA (IntAct) [PMID 24725412, 31046837]; FARSB (IntAct) [PMID 31046837]; FASN (IntAct) [PMID 31046837]; FASTKD1 (IntAct) [PMID 31046837]; FASTKD2 (IntAct) [PMID 31046837]; FBL (IntAct) [PMID 31046837]; FCHSD1 (IntAct/BioGRID) [PMID 29513927]; FDFT1 (IntAct) [PMID 31046837]; FDPS (IntAct) [PMID 31046837]; FEN1 (IntAct) [PMID 31046837]; FERMT2 (IntAct) [PMID 31046837]; FH (IntAct) [PMID 31046837]; FIS1 (IntAct) [PMID 22639965]; FKBP4 (IntAct/BioGRID) [PMID 31046837].
LRRK2 interacts with FLAD1 (IntAct) [PMID 31046837]; FLG (IntAct) [PMID 31046837]; FLG2 (IntAct) [PMID 31046837]; FLII (IntAct) [PMID 31046837]; FLNA (IntAct) [PMID 31046837]; FLNB (IntAct) [PMID 31046837]; FLNC (IntAct) [PMID 31046837]; FLOT2 (IntAct) [PMID 31046837]; FMR1 (IntAct) [PMID 31046837]; FRG1 (IntAct) [PMID 31046837]; FSCN1 (IntAct) [PMID 31046837]; FTSJ3 (IntAct) [PMID 31046837]; FUBP1 (IntAct/BioGRID) [PMID 31046837]; FUBP3 (IntAct) [PMID 31046837]; FXR2 (IntAct) [PMID 31046837]; FZD5 (IntAct) [PMID 22899650]; G3BP1 (IntAct) [PMID 31046837]; G3BP2 (IntAct) [PMID 31046837]; GAK (IntAct/BioGRID) [PMID 24510904, 24947832, 26375402, 29513927]; GALK1 (IntAct) [PMID 31046837]; GAPDH (IntAct) [PMID 31046837]; GAPVD1 (IntAct) [PMID 31046837]; GARS1 (IntAct) [PMID 31046837]; GART (IntAct) [PMID 31046837]; GATAD2A (IntAct) [PMID 31046837].
LRRK2 interacts with GC (IntAct) [PMID 31046837]; GCAT (IntAct) [PMID 31046837]; GCLM (IntAct) [PMID 31046837]; GDI1 (IntAct) [PMID 31046837]; GEMIN4 (IntAct) [PMID 31046837]; GEMIN5 (IntAct) [PMID 31046837]; GEMIN8 (IntAct) [PMID 24947832]; GFM1 (IntAct) [PMID 31046837]; GFPT1 (IntAct) [PMID 31046837]; GFRA3 (IntAct) [PMID 24687852]; GGCT (IntAct) [PMID 31046837]; GIGYF2 (IntAct) [PMID 31046837]; GIMAP8 (IntAct) [PMID 24947832]; GIT1 (IntAct) [PMID 31046837]; GLA (BioGRID) [PMID 31046837]; GLMN (IntAct) [PMID 31046837]; GLOD4 (BioGRID) [PMID 31046837]; GLRX3 (IntAct) [PMID 31046837]; GLUD1 (IntAct) [PMID 31046837]; GMPPA (IntAct) [PMID 31046837]; GMPS (IntAct) [PMID 31046837]; GNA12 (BioGRID) [PMID 20876399]; GNA13 (BioGRID) [PMID 20876399]; GNAI2 (IntAct/BioGRID) [PMID 20876399, 31046837]; GNAI3 (IntAct/BioGRID) [PMID 31046837].
LRRK2 interacts with GNAS (IntAct) [PMID 31046837]; GNB2 (IntAct) [PMID 31046837]; GNL2 (IntAct) [PMID 31046837]; GNL3L (IntAct) [PMID 31046837]; GNPDA1 (BioGRID) [PMID 31046837]; GOLGA2 (IntAct/BioGRID) [PMID 24510904, 31046837]; GOLGB1 (IntAct) [PMID 31046837]; GORASP2 (IntAct) [PMID 31046837]; GOT1 (IntAct) [PMID 31046837]; GPBP1L1 (IntAct) [PMID 24947832]; GPS1 (IntAct) [PMID 31046837]; GRHPR (IntAct) [PMID 31046837]; GRN (IntAct) [PMID 31046837]; GRPEL1 (IntAct/BioGRID) [PMID 31046837]; GSDMA (IntAct) [PMID 31046837]; GSK3A (IntAct) [PMID 31046837]; GSK3B (IntAct) [PMID 24165324]; GSPT1 (IntAct) [PMID 31046837]; GSR (IntAct) [PMID 31046837]; GSTK1 (IntAct) [PMID 31046837]; GSTM2 (IntAct) [PMID 31046837]; GSTM3 (IntAct) [PMID 31046837]; GSTO1 (BioGRID) [PMID 31046837]; GSTP1 (IntAct/BioGRID) [PMID 31046837]; GTF2B (IntAct) [PMID 31046837].
LRRK2 interacts with GTF2H2 (IntAct) [PMID 31046837]; GTF2I (IntAct) [PMID 24725412, 31046837]; GTF3C3 (IntAct) [PMID 31046837]; GTF3C4 (IntAct) [PMID 31046837]; GTF3C5 (IntAct) [PMID 31046837]; GTPBP1 (IntAct) [PMID 31046837]; GTPBP4 (IntAct) [PMID 31046837]; GTSF1 (IntAct/BioGRID) [PMID 29513927]; GUSB (IntAct) [PMID 23455607]; GYG1 (IntAct) [PMID 24687852]; GYS1 (IntAct) [PMID 24165324]; H1-3 (IntAct/BioGRID) [PMID 31046837]; H2AC18 (IntAct) [PMID 24725412]; H2AC19 (IntAct) [PMID 24725412]; H2BC3 (IntAct) [PMID 24725412]; H3-3A (IntAct/BioGRID) [PMID 20876399, 31046837]; H3-3B (IntAct/BioGRID) [PMID 20876399, 31046837]; H3C1 (BioGRID) [PMID 20876399]; H3C10 (BioGRID) [PMID 20876399]; H3C11 (BioGRID) [PMID 20876399]; H3C12 (BioGRID) [PMID 20876399]; H3C2 (BioGRID) [PMID 20876399]; H3C3 (BioGRID) [PMID 20876399]; H3C4 (BioGRID) [PMID 20876399]; H3C6 (BioGRID) [PMID 20876399].